# MYF6 (myogenic factor 6)

Organism: Homo sapiens
Source: ChEA3 tissue library, hematopoietic
Content: genes co-expressed with the factor in samples of this tissue

Co-expressed genes (300):
SLC22A31, RP11-736G13.2, LINC03052, RP11-432M8.6, STH, SLC25A15P2, RP11-293B7.1, ELOCP23, ALKAL1, CTC-499B15.1, FIGLA, KRT18P46, TAS2R1, FLACC1, RP11-10I6.2, RP11-432M8.1, STMN1P2, UQCC5, RP11-119H12.5, CENPUP1, PGBP, HSPE1P1, RP11-7F17.1, AC008132.14, VN1R78P,
RP11-293F5.8, CTB-50E14.5, RP11-498M14.2, MAGOH, SULT1C3, C10orf67, SGSM1, NXPH1, TMEM105, POLN, DZANK1, WFDC5, IL40, USF1, ALKBH7, DNM1P46, RP11-624L12.1, DIP2C-AS1, OTC, MAP1LC3B2, DNAH2, FCSK, RP11-575C1.1, RP11-536C10.20, RP1-274L7.4,
PPP1R26P3, PNLIPRP2, MORN1, CSF2RA, SS18L2P2, FADS6, DNAAF1, SENP2, CYP19A1, GRIK3, RP11-560I19.2, PDE6C, SH3GLB2, TECPR1, HLA-T, MICA, RP11-435P24.2, ATF4, MTCO1P14, OR5AP1P, PHLDB3, KLF2, RP11-630D6.1, ZBTB11, FKBP2,
SLC36A2, SLC13A5, CFAP90, PTER, RP4-792G4.3, ZMYM5, ABCC8, ETNPPL, EEF1B2P5, RBBP4, TMEM132C, LYPD5, CD93, RP11-101E3.5, TTC33, LEMD3, TRABD2B, ZNF341, GCG, NUCB1, AC005229.5, PSPN, ART3, MYL5, ZBTB7A,
SNRNP48, RP11-699A7.1, EIF3IP1, ZKSCAN7, RP11-123C21.1, LRRC74B, CYB5B, PTPRVP, ZNF480, ZNF467, EMC1, KCNS2, EGR3, GLB1L, CABP5, CEP350, CLUL1, TEX26, KYNUP2, CLEC17A, RP11-726G23.12, AIF1, PCMTD1P2, PIAS2, ISG20,
RP11-193H5.2, DNAJC17, ASIC4, SREBF1, PIPSL, GCLM, LSM10, SNRPGP20, CDH22, ZC3HAV1L, WDR26, RP11-5G18.2, ZFAND5, SH3PXD2A, TVP23C, RNASEK, VARS2, EIF6, OR4C50P, ZNF385A, ERC1, DHRSX, C4BPB, SMARCE1P5, PLP2,
S1PR3, DUSP18, NFIL3, PCDHGA6, RHOG, PDE4C, RP11-347H15.2, RP11-329N22.2, SYNGR2, MERTK, FCER2, GRINA, STK38L, MUC7, BCL7C, MROH9, AGBL4, OSBPL1A, CLIP1, HNRNPA1P19, DUOX1, MTND3P22, PRR13, HSP90AB7P, VWC2,
HSPE1P6, SMARCD3, CLDN18, CEBPD, CTLA4, NFKBIZ, IGLV3-25, RP11-746M1.2, TUBB4BP7, LDLRAD1, SSX5, MAPK4, ACKR3, ZNF766, FDXACB1, VDR, LOC100421166, DAZAP2, XXBAC-BPG248L24.10, CDH12, ERP29P1, GALNT6, MBL1P, AC009414.1, CD86,
CHAF1A, RP11-165H4.2, FTLP2, GLCE, NPM1P48, PMS1, RPS6KA1, MTCO1P40, CASS4, ZBTB7B, CTDSP1, FCMR, TXNIP, FAM216A, VPS33B, CH17-12M21.1, VAPA, FMOD, TERF1P4, ENDOV, RTN4, LL22NC03-24A12.9, XAF1, CSTA, TMEM215,
CPT1B, RP11-220D10.1, TRIM6, TRBV29-1, CTD-2013N17.1, TAF13, DDX6P2, AC007881.4, DUS1L, Z97634.3, VOPP1, RPS17P5, RP1-172N19.1, ATF4P4, LY6G5B, IGHV1-69-2, TUBB8P11, RP11-536C10.3, TRDV3, RP11-648O15.1, PXDNL, CBX6, RPS9, ZNF714, TIGAR,
EFR3B, LHX2, LPL, RRAGC, MAP3K2, ARHGAP30, AC004953.1, HLA-B, CUX1, DEF8, MYL6, TRAPPC5, POTEB, MT-ND3, RP11-172F4.2, FER1L5, ADGRF1, ABR, CRTC2, ARHGAP24, APOLD1, RAB41, TAF1L, C14orf93, MXD1,
DUSP29, HLA-A, RAB11B, ARL8A, HLA-C, TRAJ12, TRAJ57, CTSV, CAPN1, RP13-346H10.2, SMPDL3A, CHAMP1, TKT, TBC1D29P, NAMPTP3, CEP164P1, SEC11A, CNTN3, POLB, PNPLA8, ZNF567, WIPF1, ZNF253, BLK, CTSH
